# GCUACAU

Organism: Rattus norvegicus
Source: miEAA, miRBase Seed family mature

microRNAs (2):
- rno-miR-221-3p
- rno-miR-222-3p
